# spermidine:caffeoyl CoA N-acyltransferase activity

Organism: Arabidopsis thaliana
Source: Gene Ontology annotations
Aspect: molecular function
Evidence codes: IDA direct assay

Catalysis of the transfer of a caffeoyl group to a nitrogen atom on the spermidine molecule.

Genes annotated directly (1):
- SHT (spermidine hydroxycinnamoyl transferase): enables, IDA PMID:19077165

Identifier: GO:0080074
Parent terms: is a acyltransferase activity, transferring groups other than amino-acyl groups
